Organism: Homo sapiens
Source: ChEA3 tissue library, prostate
Content: genes co-expressed with the factor in samples of this tissue

Co-expressed genes (300):
ZNF729, ANKRD26P1, RP11-561N12.2, SMC1B, ZNF676, ZNF723, SSX3, GRM8, GUCY1A2, RGS2, SSX2, SSX2B, IQSEC2, SSX9P, FAM111B, RP11-746P2.3, ZNF492, AC005307.3, SLITRK6, TPTE, ALDH3A2, GUCY2D, AC010091.1, RP13-16H11.9, RP11-402P6.15,
VIL1, ZNF681, RP4-725G10.4, CLRN3, SMPDL3A, RP13-492C18.2, APLN, GABRA1, RP3-422G23.4, RIBC2, VN1R110P, MAGEC2, CCND1, EPHA3, SRRM3, AF277315.13, SSX6P, CSRNP2, GABRB2, ABRACL, PEG10, SV2A, RP11-1E11.1, ZNF727, CTAG1B,
YBX2, MAGEB2, PRSS41, DPEP3, KNOP1P5, CTAG1A, JPH3, TMT1A, DDX43P3, CGB2, NKX2-5, GXYLT1P3, NUCKS1, SLC47A1P1, HNF4G, VN1R87P, SGCZ, REPS1, WDR17, PON1, RP11-603B24.1, CTD-3187F8.6, AVPR1A, PTMAP5, ZNF789,
LIG1, DPPA5, KRAS, RP11-529P9.1, BMP6P1, HSPB1, IGLVI-56, AC255093.1, IGLVV-58, ZBTB10, CTAG2, RP11-187C18.3, ZNF716, SMIM24, RALGPS2, RP11-407N17.3, CILP2, PCDHA13, SLC38A4, PCDH20, TCF15, ZFP62, HBE1, RBMY1A1, SEPTIN14P12,
POU4F2, MAGEL2, TMT1B, RP1-142F18.2, GRIN2D, CHRM2, NEMP1, TM4SF5, GFY, ZGRF1, KCNMB4, RP11-111F16.2, NHSL1, C2CD5, MAGEA4, RP11-462L8.2, DBX2, RP11-206L10.17, CCKBR, RP11-108B14.4, AMER3, AGGF1P10, RP11-1217F2.22, TNNI3, FAM20B,
RSL24D1P3, SUDS3, ZNF849P, TMSB10, CDKN1B, GPR37, CEP97, PLA2G3, BNIP3P30, CR769776.3, PAPSS1, MLLT10P1, PXMP2, VGF, GAS2, DOK6, LL0YNC03-29C1.1, IRX5, KRR1, RASA4, RP11-763B22.7, H3C12, NUF2, RBM8A, TPR,
GON4L, ZBTB41, NUP107, SPDYC, MZT1, RPL35P2, CYCSP41, TMPO, NUP133, NXF2, LL22NC03-30E12.13, IGLVIV-59, NEK2, MINDY4, FOXO1B, TDRD9, ALDH1L2, HNRNPA1, ASPM, PCDHB17P, NUDT21, RP11-22B23.1, CGN, IRX3, A1CF,
SOCS2P2, MLLT10P2, NPM2, ASB9, NCR3LG1, RASGEF1A, KHDRBS2, CYP2C8, TOMM20, AF146191.6, PTH2, PLEKHF2, RP11-270C12.3, MTND1P14, RAD51AP1, IGHV7-81, C5, GABRB1, CYP51A1, AC104073.1, HMOX2, DCAF12L2, PGGT1B, HLA-DQB1, UCHL5,
MSI1, AC107983.4, TRIM36, NLGN1, TBC1D3JP, PEX1, ZNF678, LMBR1, VWA5B2, IQGAP3, RP11-551L14.7, ICAM5, DNAJC22, KIF5A, CRLF1, ABCB10, AKAP9, H2BC19P, HNF1A, EIF4B, VN1R85P, ZNF724, IGHVII-78-1, GXYLT1P6, CBX5,
RRAGD, ALDH5A1, ZNF107, KNTC1, ALG10B, PCDHB8, ZNF730, AC255093.2, RBMXP2, SLITRK1, MEIOB, TM6SF2, PRSS21, ZNF92, DDX12P, CA11, ACBD5, ZNF93, CCDC144CP, ADSS1, PAN2, CITED2, CAMK2D, IPO9, GUSBP12,
CENPH, RP11-864N7.2, MFSD6L, HMGB2, SNAP91, DDX59, FAR2, PBLD, HMGCS1, ACY3, NDUFA5, LIN9, WDR72, KIFAP3, DAZAP2, KCMF1, FOXD4, DTL, KIF15, ZNF595, FSAF1, AP000445.1, RBM22P3, RP11-21I4.3, RBM22P5,
SLAIN1, CCDC77, PCDHA8, U2SURP, NEK7, RP11-1217F2.19, NEK11, MYO1A, RO60, SINHCAF, CDK2, THAP5, TLX1, NRN1, APPL1, ADGRB1, PHETA2, UNC13A, IDI1, OR8Q1P, CLIP2, EZHIP, AHCTF1, ELOVL6, RADX

Transcription factor: ZNF98 (zinc finger protein 98)
